Organism: Rattus norvegicus
Source: Reactome, Enrichment Map gene sets
Note: members projected from human orthologs

Genes (15):
- Acvr1b (activin A receptor type 1B)
- Acvr1c (activin A receptor type 1C)
- Acvr2a (activin A receptor type 2A)
- Acvr2b (activin A receptor type 2B)
- Fst (follistatin)
- Fstl3 (follistatin like 3)
- Inha (inhibin subunit alpha)
- Inhba (inhibin subunit beta A)
- Inhbb (inhibin subunit beta B)
- Mapk1 (mitogen activated protein kinase 1)
- Mapk3 (mitogen activated protein kinase 3)
- Smad2 (SMAD family member 2)
- Smad3 (SMAD family member 3)
- Smad4 (SMAD family member 4)
- Tgfbr3 (transforming growth factor beta receptor 3)

Pathway: Signaling by Activin
Identifier: 10184685
